Organism: Homo sapiens
Source: Enrichr library Orphanet Augmented 2021
Set type: genes associated with a disease
Resource: http://www.orphadata.org/

Genes (102):
A1CF, A2M, ABCA1, ABCG8, ACOX2, ACSM5, ADH1A, ADH6, AFM, AFP, AGT, AHSG, ALB, ALDOB, AMBP, APOA1, APOA2, APOA4, APOA5, APOB, APOC3, APOE, APOH, ARSL, ASGR2,
C1S, C2, C3, C4A, C6, C8A, C8B, CPN1, CYP27A1, ENPP7, F10, F11, F13B, F2, F7, F9, FABP1, FAM20A, FCGRT, FGA, FGB, FGG, G6PC1, GC, HABP2,
HNMT, HP, HPR, HPX, ITIH1, ITIH2, ITIH3, KNG1, LRP1, MASP1, MBL2, MTTP, NR0B2, NR1H4, OIT3, ORM1, ORM2, OTC, PAH, PLA2G12B, PROC, PRODH2, RBP4, RGN, SAA4,
SEC16B, SELENOP, SERPINA11, SERPINA4, SERPINA5, SERPINA7, SERPINC1, SERPIND1, SERPINF2, SERPING1, SLC17A1, SLC17A2, SLC22A7, SLC25A47, SLC28A1, SLC2A2, SLC5A9, SMLR1, TM4SF5, TM6SF2, TMEM82, TTR, UGT2A3, UGT2B10, UGT2B4,
UNC93A, VTN

Set: Apolipoprotein A-I deficiency ORPHA:425
